PADI2 (peptidyl arginine deiminase 2) (part 3 of 5)
Homo sapiens, GTRD 20.06

Method: at least one ChIP-seq meta-cluster of the factor in the promoter, -1000 to +100 bp from the transcription start site

Bound genes, continued:
AL450426.1, FGD2, AC025437.5, ZNF267, LOC124900464, ALDH1A3, DYNLT4, AP000997.3, SLC6A4, FAS, ENSG00000257021, ENSG00000279630, ATOX1, GNAT2, ZNF891, ZBTB32, LRRC14, RPL7AP43, SIL1, GTPBP4, MYO1E, AL450322.1, LOC124904152, CATSPERB, AC067751.1,
SERPINB8P1, ENSG00000283228, DVL3, ENSG00000273908, PAQR5-DT, UBAP2L, AC091685.1, AC087664.1, RPS24, PICK1, GRHL2, RPH3AL-AS1, IGLV3-21, TSPAN31, RAB39A, CFL1, CHL1, LRRC8C-DT, ITIH6, ENSG00000223791, LOC101927572, RNU6-125P, EIF3G, LRRC4C, BMP7,
GBA1, UBE2I, CLDN3, PRPF31, MYD88, PMCHL2, TSTD2, ENSG00000227417, FTLP8, UBA5, UNC45A, SPC24, ENSG00000250031, ENSG00000219565, MTREX, DRAM1, POLR3A, SLC13A3, AC009154.2, STIM1-AS1, ENSG00000283117, ENSG00000239323, SMAD5, C11orf16, LINC00477,
MCC, MEIS2, ENSG00000251593, IL6, MBD1, STON2, ENSG00000266208, PSMD3, ENSG00000255679, MIR1296, SMARCAL1, LOC124900203, UBE3B, ENSG00000279123, ENSG00000260661, AP003550.1, ENSG00000226999, ENSG00000259405, SNORD42A, ENSG00000261348, TXNDC5, ENSG00000253840, POLR2I, MIR3155A, ZNF217,
ENSG00000279858, HSPA7, ENSG00000283693, MGAT4C, RNA5SP142, SPAG8, ARNT2, RPL37P18, FGF5, AC010327.5, ENSG00000283189, MARK2, RPL9P30, SEL1L, EFCAB5, TNRC6A, AL441943.2, MIR3180-5, TCF23, TRPM8, PCDHAC1, ADAMTS15, ENSG00000230003, ENSG00000249071, TPR,
SAXO4, ENSG00000226466, AMDHD1, TMCO4, MT-TC, RXFP4, PDE1C, RPL10AP7, PTP4A2, MMRN2, DDX41, ENSG00000255726, DCDC2, KLK15, BX284668.6, MTFMT, CCND1, DDX55, RN7SL110P, AMBP, AP002336.2, GALNS, RALGDS, ENSG00000231569, TMBIM1,
SCN3B, PAPPA, CD164L2, AC024614.1, ENSG00000262470, NCBP2AS2, ENSG00000259521, CTXN2, TECR, SF3B1, SERPINA10, ENSG00000201458, ENSG00000265356, AC139493.2, ENSG00000241990, BUD13, RN7SL764P, CROT, ARTN, ENSG00000280734, MCM3, SLC6A15, ENSG00000232057, TRA2A, ENSG00000249669,
SLC66A1LP, RN7SKP226, PEX14, HDAC2, ROPN1L, TTC39A-AS1, ENSG00000188185, C2CD4D, RPS27, NBPF1, HYPK, SERAC1, MRPL57P6, PAK1, ZDHHC1, ZNF433, PCNX1, ENSG00000262271, ACAD10, ENSG00000267554, ENSG00000237525, ENSG00000233264, ENSG00000124224, HACD3, ENSG00000254618,
AP003354.1, ZNF485, ENSG00000225965, AC024560.1, LOC105370489, CCM2L, CNOT10, MESDP1, AC010997.2, FAM135A-AS1, CDK7, AL049833.1, AC022733.2, LINC01072, KCNF1, ENSG00000240875, SGK3, ENSG00000163156, CHCHD2P5, IRF5, SLC23A1, TRIM67, ENSG00000244879, BSCL2, UBE2H,
ARHGEF28, NDUFAB1P1, H2BC15, ENSG00000231034, RFK, ENSG00000229367, CDCA7L, PPIL3, LOC124904542, CAT, KIFAP3, RN7SL664P, AC006111.3, HMGCLL1, LLGL2, RBM20, RAD23B, HACD1, ENSG00000267623, SDHA, TRAPPC9, AC092811.1, PALM2, AC087071.2, FBH1,
GTF3C1, ACAN, SPSB4, CLEC18B, NME8, PRSS30P, ENSG00000248569, LOC105374989, AC114321.1, AC023824.1, AC092718.4, KLHL3, ZNF326, LRRC37A3, PAX5, TGM5, H1-6, AC010997.3, AL358779.1, ICAM5, IGHV3-6, DEPDC1B, KATNBL1, AC026368.1, LINC02388,
ENSG00000272645, ACYP1, DTL, RPL41P2, LINC02219, CD180, LINC00879, ENSG00000272443, KPNB1, NGFR, ACAD11, LDB1, MORC3, SNTB1, ABI3, TMEM184B, CSTPP1, HOXD4, ENSG00000233846, LOC105371574, WDSUB1, CD151, NOL4L, GTF2I, MIR25,
SLC44A3, AC010632.1, ENSG00000182625, ENSG00000255830, LMBRD1, ZFAND1, CDK18, ENSG00000215482, ANKRD7, CCR4, NDUFB8P1, MIR6090, ATP5MFP2, ENSG00000227962, DBNDD1, ZNF660, ATF1, TAF2, SNORD52, AC004944.1, ENSG00000249986, PLIN3, FAM111A, ENSG00000227376, ATL2,
ENSG00000226212, RPL13AP14, ENSG00000279365, HNF1A, KIAA1143P2, NORAD, FGF12, ARHGEF40, EIF1B, ENSG00000262133, ENSG00000231086, MIR6739, SLAMF8, MIR665, MIR3943, MYL2, RN7SL429P, TMEM39A, RN7SL350P, MOGAT2, TMOD1, ENSG00000250971, PKHD1L1, OAS1, HILPDA,
DDR1, ETV5-AS1, RASL12, PRR23C, ALG5, PCBP2P3, AL110115.2, HMGB1P34, GLYR1, ENSG00000260173, MYL10, AL807761.3, COPS7A, LINC01206, ENSG00000225857, LINC02612, METTL5P1, TMEM92, ENSG00000276109, ENSG00000231079, RPL23AP54, ENSG00000231922, C12orf71, MIR449B, MIR323B,
LINC02082, HAUS8, CCDC190, MYLK2, ENSG00000235672, DKK1, LOC100129573, ENSG00000249746, TTC9C, ENSG00000213964, AP3M2, BRINP1, TEX38, AC007036.2, RFC4, ENSG00000254199, DST, TEF, ENSG00000217094, RBSN, LOC100420879, DENND2B, VCF1, LINC01016, C22orf46P,
ENSG00000255900, PRKCE, GPR87, IGSF23, AC092924.1, KLF5, AL356966.1, RPL36P7, ST7L, CDH13-AS2, BRINP2, HOXB8, SLC25A18P1, LOC107985122, ATXN7L1, FOXN3, PLSCR4, WASHC5, ENSG00000249876, CELSR2, PFKP-DT, ANKRD54, TMEM263, ARMC8, SNX10-AS1,
ENSG00000237784, CCNK, PSMF1, ZNF579, SLCO5A1-AS1, UIMC1, SEPTIN7P2, AP002856.1, ENSG00000244119, LOC117779438, EEF1A1P20, SNORD1B, ENSG00000270694, SRRM1, TP53I13, AC018716.1, ERRFI1, AC243571.2, SELENOF, SRD5A2, CFL1P1, ICE2, ENSG00000220343, AC005606.2, BDP1,
RPL6P32, GLI4, ENSG00000232875, METRN, RHBDD1, WDR83, ENSG00000248911, LARP4, GRB10, ENSG00000279505, ELMO1, JPH1, S100A12, IL10, USP4, RNU6-1162P, ERFE, LOC105375903, CEBPZ, SCUBE2, KLHL28, RF02164, ULK2, LST1, ENSG00000254816,
ENSG00000236005, ENSG00000258038, RUNDC3B, MAGED1, CDX2, PSMC2, CHPT1, MAP1B, MECP2, FOXP4-AS1, AC009148.1, ENSG00000225719, ENSG00000233073, ENSG00000270234, CDCP1, TLX2, LGALS3, ATXN1, ENSG00000224948, RNU6-881P, ADCY7, RNU4-68P, CHN2, SLTM, ENSG00000234457,
RNU6-921P, PPP1R26-AS1, HSD17B11, ITIH4, USF1, GOLGA5, ENSG00000270710, ENSG00000259374, FAM221A, SLC43A1, ENSG00000236182, LINC02028, WNT4, CHRDL1, ADO, ORM1, ENSG00000254829, GFI1, AC104151.1, RORC, ENSG00000258967, CLASP2, FRAS1, MIR339, ABO,
EXD2, SPATA24, LOC101927040, ENSG00000251193, RNU6-388P, ENSG00000251317, ENSG00000272525, AL450306.1, SOX5, LAT2, MIR5100, ABCA13, NCSTN, ENSG00000267129, CERS5, ENSG00000223782, LOC100420800, H2AC15, IL4R, RN7SL399P, ENSG00000133961, RNA5SP80, LINC02908, ANKRD26P4, ENSG00000259839,
C1QTNF6, MVB12B, KCNQ5, RNU6-895P, LOC102723324, LYNX1, IGLC1, SCIN, ACSS2, BSN, ENSG00000233383, TSHZ3, ENSG00000232118, LINC01968, AL359237.1, MREG, AC069542.2, SPICE1, GNA13, ENSG00000213650, EME2, ENSG00000227543, AC005695.3, SCARNA20, MAP1LC3B2,
POLR1C, ENSG00000235339, TP53AIP1, UXS1, RELA, AC007570.1, NUP214, ENSG00000214880, CCT2, SLC61A1, MIR378C, ENSG00000280308, PPP1R36, CAPN2, ENSG00000272299, SUSD1, NALCN-AS1, CBX3, UBXN7-AS1, ENSG00000201583, ENSG00000237836, HEATR1, LOC101929457, LCE6A, ELN-AS1,
RNF7, TEFM, ILRUN, PCID2, AC084125.1, AC076968.1, ZNF571, RABEP2, LINC02521, ADSL, NAP1L4, FGF10-AS1, DENND2A, WDR59, ENSG00000260186, KDM6A, AUTS2, RXFP3, PRPF3, SRD5A3-AS1, PAQR9, PNPLA1, HERC4, PGAM1P5, CRIP3,
PCGF1, ENSG00000223657, RDH13, AC107396.1, EDC3, ENSG00000253216, IFT140, GOLGA7, CBX1, LOC100128334, RN7SKP213, AC073389.3, MPV17, AC006042.1, MYOM2, RAB12, RPL32, RNU6-662P, C11orf71, ESAM, NDUFS3, ENSG00000259050, ENSG00000278234, PLCXD2, CD2AP,
EIF5A2, ACTR10, ENSG00000253242, SLC4A1APP2, LINC02539, RPL28, TEAD3, SNORD115-30, CAPN1-AS1, AL355802.3, ENSG00000245750, SRP9, CHI3L1, ATXN1L, EIF4A2, ENSG00000229365, ENSG00000259354, AL132857.1, RYR1, ENSG00000226779, ENSG00000228111, SGK1, ENSG00000205361, AP000943.1, ABCA17P,
ENSG00000213250, ENSG00000248222, SPAG5, TMIGD2, MYLIP, HMGB2, DGKB, GOLIM4, RORA, TNFAIP2, LOC100288803, AL596087.3, LINC00898, RAD21, CST9, LINC01648, LINC01427, ENSG00000239881, ENSG00000244239, RPS23P10, AC080011.1, BTF3, C17orf58, ZNF16, AC100774.1,
TXNRD3NB-1, FBXL17, CDKL1, PITPNM3, THAP3P1, PPP1R3F, PPP4R3B, HDAC9, VIM2P, DCSTAMP, PLEKHG4, AC079171.1, FOXE3, RPL31P41, GRM6, ENSG00000231100, AC108102.1, SLC1A6, RPS13P6, ENSG00000268869, RP1, HSPA8P13, RAB15, EHD1, ENSG00000261151,
CAPS, NAT16, ENSG00000259347, FCGR3A, ANKRD42-DT, ENSG00000252438, GNAL, NLN, SHOC1, RNU6-1152P, MAPK1IP1L, POLR2M, CAPRIN2, PURB, AC012645.2, ENSG00000234338, ABI3BP, RN7SL703P, DNAJB11, ZNF407, TMEM8B, SNW1, ABCB6, BCLAF3, MMP16,
USP44, CD1E, CDK10, SLC39A12-AS1, ENSG00000223653, ZNF675, ENSG00000276530, RNU6-165P, ENSG00000225421, SLC25A51P4, FAM13C, LINC02064, PIWIL1, ENSG00000269026, HFE, GRB7, RAX, ENSG00000270623, ENSG00000261299, LINC02213, NGFR-AS1, SHISAL2B, RN7SL434P, EXOC6B, RPS7P3,
ENSG00000264920, ENSG00000232633, WDR31, ASTN1, ENSG00000219926, AC073641.1, AC073575.2, DDX18P2, UGT1A1, NAV2-AS3, ARHGAP9, EPHX4, TDRD6, RN7SL782P, LINC01777, H2BC11, S100A2, PAAF1, ENSG00000248457, UPF1, BTBD9, MSMB, AL391335.1, LMO1, GPALPP1,
RHOT1, ENSG00000237645, HLF, FADS1, AC008808.2, GRAMD1C, ENSG00000139323, MIR7151, CD48, ENSG00000265453, AC007998.4, ELP2, ARMC6, NANOS1, TACO1, AC111170.2, ENSG00000230637, IL1RAP, ENSG00000232480, PPARG, MON2-AS1, RPL18AP10, AC000120.1, FBN2, LLPH,
ENSG00000214027, RABGEF1, SNORA50A, AC003988.1, RNU6-1163P, ENSG00000214593, MFSD1, RN7SL167P, ARID3A, AHCYL2, MT2A, FBF1, ADAMTSL2, DPPA4, CNOT9, ENSG00000235819, CCDC127, ZSCAN21, ENSG00000279752, PPP2R3B, PSMD4, ZC3H7A, AL079304.1, ENSG00000256917, RPS3A,
ENSG00000253173, SLC12A9, ENSG00000215297, C6, TRIP12, WASHC3, AC245427.1, MRPL22, AC027514.1, AC009163.6, ENSG00000232654, HNF1A-AS1, RAP1GAP, ENSG00000225442, ENSG00000214286, NCOR2, DRC10, ENSG00000279900, RNY3P12, ENSG00000205596, UNC45B, COL6A3, SNHG28, ENSG00000254320, SEC63,
ENSG00000280363, AAMP, ENSG00000215812, TCP11L1, BICD1-AS1, MIR6766, TUBGCP5, ZNF454, SSPN, MCM3AP, LOC112268431, PGM5P2, HORMAD1, RNU6-1043P, ENSG00000257065, NFS1, AC009248.2, ZFPL1, RN7SL869P, LINC01605, ENSG00000244088, AADAT, MTCH1, ENSG00000232909, AL031733.2,
AC090970.2, SLC25A5P5, AC136475.7, ZBBX, LOC105375342, NEURL2, CCDC142, ARMC12, ENSG00000251215, MTRR, ZNF532, COL16A1, TNFAIP8, PIP5K1A, RAC1P7, KLHL6-AS1, LINC00570, FAN1, RPS12P18, ETFRF1P1, TGFBR3, MTCL2, ASB8, GMDS, PAX6,
SLC67A1, ENSG00000265261, ENSG00000224535, MICF, ASIP, SEMA4G, LOC100419092, BBS2, ENSG00000235581, MIR3616, TRIM37, ENSG00000274173, LOC124901186, TCOF1, ENSG00000280316, MIR377, GLIS3-AS1, DDX43P3, PSORS1C1, ACTA2, SCRN1, ENPP6, ENSG00000251569, RNU6-500P, ENSG00000257894,
C2orf92, LTO1, TMEM97, PRR16, ENSG00000232675, HDGF, ZNF778, MIR3622B, OR52M2P, TREM2, PDE8B, RNU6-1327P, ENSG00000187172, CBFB, SCG5, INTS3, LINC03013, BMP4, ENSG00000260405, LOC124900328, AC018953.1, RPL7P49, LOC124900224, UAP1, ENSG00000227905,
LACTB2, EXOC1, LOC124903667, ENSG00000237977, CDK5RAP1, CSHL1, DCLRE1C, MAP2, SRRD, ENSG00000258734, AL161421.1, RPL21P87, ENSG00000279555, GTF3C2-AS1, DYRK2, KRT18P59, GNB4, SLC22A20P, ITFG2, RPS9, LOC124900265, BAIAP3, LOC100288123, AIMP1, ENSG00000237728,
RUFY4, UBE2D2, TLCD3B, MIR3657, ST8SIA6, WASF1, NIFKP5, TRAPPC11, ENSG00000229388, COG8, EGOT, ENSG00000245526, GLI3, SKP2, CLCN7, RCAN1, PALS2, EIF2D, HECW1, ENSG00000260778, CBX5, NCDN, KRT8P33, LUZP1, HNRNPA2B1,
STX8, MDGA1, ATRAID, CRIP1P1, NDUFA3P4, ENSG00000235121, PRRC2B, SNRK, LOC100421868, ENSG00000255723, AL450313.1, INAFM1, KLC1, PRPSAP1, PSMC4, ENSG00000280338, MCTP1, AC004877.1, CTBP2, PKP1, ENSG00000259996, TMPRSS5, SEPTIN4, PLBD2, TMEM256P2,
ZNF630, TP53INP2, RAC1, KCNK10, COCH, BTNL2, ENSG00000232756, LOC124905716, PDIA5, NUP54, TAS2R41, ENSG00000253841, AC073655.2, PPCS, TRGJ1, ENSG00000213885, FGF9, ENSG00000233792, NR2E3, ORMDL1P1, ZNF3, ZNRF2, ENSG00000267059, ADA, ACOT12,
SF3B4, JMJD4, ENSG00000279880, DPY19L4, MIR6792, DCUN1D1, BAIAP2, AC080078.1, NDUFV1, SOCS2, AC099066.1, RNA5SP330, NACA3P, RAB11FIP1, YWHAG, CRCT1, MRPL40P1, AC006026.3, KBTBD2, LOC105377198, PRDM16, WAPL, ENSG00000250900, ATP5PFP4, GARIN1B,
AC005381.1, ATG13, CAMK2D, ENSG00000229738, EIF4E, IYD, LINC01558, IRF4, ENSG00000251301, AL022323.2, SAMD10, LOC105369908, ENSG00000251368, MIR138-1, AC010999.1, KRTAP10-1, FAM20C, CORO7, MIR431, MYO1D, COL27A1, LINC02730, GDI2, AC132872.3, RIN2,
SNCA, ENSG00000233143, RNU4-67P, NOL6, TMED3, ETV1, SMURF2, SLC2A4RG, RTP3, FP325330.2, ENSG00000259433, GOLGA3, ERVFRD-1, UBE4A, ENSG00000281420, GDPD4, OR2B11, SLC41A1, SMG6, ENSG00000238138, MIR661, RNA5SP412, ENSG00000275675, RPL23AP52, PPP1R7,
OGFOD2, CNIH4, SYP-AS1, NEURL1, ALG9, HNRNPCP7, BCL9L, RN7SL520P, RNA5SP193, ENSG00000240033, SAP30L, GPHN, CHKB, LINC02418, EFNA3, ZBTB37, GSDMB, HMGCS1P1, TBC1D9B, ZNF385D, FAM241A, LOC100128906, SCAMP1, CENATAC, BRK1,
ENSG00000248511, NADK2-AS1, AC079766.1, B3GNTL1P1, ENSG00000218617, MTMR11, LIPA, MYH16, FAM89A, TMEM132C, ENSG00000230564, B4GALNT3, RIDAP2, RPL32P23, R3HCC1, OPTN, ENSG00000225928, ENSG00000224971, MARCHF3, GGACT, RNU6-1137P, AL035701.1, RHBDD2, RNU6ATAC12P, PRCPP1,
TRGJP, EXTL3-AS1, LOC124901048, AC072062.1, RRN3, SLC9C1, ENSG00000228330, ENSG00000282682, ENSG00000265883, MYADM, ENSG00000278678, AC130650.1, KLF4, SNX1, SCAND1, ENSG00000231424, DERL2, LOC340512, AC055717.2, RPS26P48, ERBIN, AC005154.4, RNF216, SLC51A, ENSG00000278995,
RN7SL117P, FBXO32, BRD8, RNA5SP149, CREBZF, KAT6B, ENSG00000283000, FNDC11, PAX2, PNPLA2, EHMT1, PPHLN1, LINC00682, ENSG00000258404, AC137590.1, RN7SKP125, ZNF689, PLSCR3, LOC102723536, FYRD1, RPLP1P13, PRUNE2, FAM149A, ENSG00000219039, ENSG00000250332,
ENSG00000250253, ENSG00000228215, ENSG00000258125, FANCF, ENSG00000283366, ENSG00000279959, ENSG00000169253, CXCR5, NPAS2, HSPG2, NOVA1, SACM1L, NAP1L5P1, IGHVII-22-1, LINC03082, PPIL4, COL4A1, AC087741.2, PROX1, AC009779.5, RNU6-1332P, MIR4736, ENSG00000156273, RNU6-417P, NF1,
PLAT, ENSG00000231525, CHEK2P2, PHF21B, REM1, SURF1, C1D, ENSG00000279836, ENSG00000279090, ENSG00000246575, METTL21A, TDRD5, ZFP64, ANXA2R, ENSG00000214560, RNU11-6P, LOC124902815, PRDM9, RNU6-1089P, ELFN2, UBE2G2, ENSG00000229749, ZNF322, HEPACAM, WNT7A,
KCNAB3, BECN1, BRD1, BSDC1, SSBP4, ELAVL2, FTCD, TOX3, MIR6077, RELT, ENSG00000185607, GINS1, GMEB2, ENSG00000226340, ENSG00000274934, ENSG00000269945, GEM, SNORD15B, ENSG00000225741, ENSG00000206144, ENSG00000232750, AC138904.3, ENSG00000257802, AC120114.2, AC135050.6,
PCNX4-DT, AC074050.2, AC100871.2, ITPK1, NADK2, MGAT5B, ZNF772, ZNF615, GPR137, LIG1, CDK4, TMEM266, TRDMT1, ABLIM2, RIBC2, LINC02393, SLF1, LINC02210, DCDC1, ITGA7, CD44, F2RL1, RPL7AP9, ENSG00000279071, ENSG00000230634,
SIRT5, PARP4, C1GALT1P3, LINC02828, RNU2-2, SEPTIN7-DT, SLC22A11, ZNF684, HDAC7, ENSG00000237540, HDAC3, LINGO1, EML1, CTHRC1, SETD9, NFATC2, KRT8P22, SERHL, ENSG00000280024, EDRF1-AS1, RNU6-150P, GALNT16, PIP5KL1, LARS1, RPL22L1,
PINK1, PPP1R17, SLC22A23, POLE, NIFKP2, AL136376.1, AL136984.1, ENSG00000231840, NCAPH, LINC00173, ENSG00000270246, RNU6-40P, FERMT3, ENSG00000259450, SPATA41, ENSG00000248290, MLPH, ENSG00000232896, CRPPA-AS1, LARP7P4, WBP2NL, MNAT1, TGFBRAP1, SND1, SLIT3,
SMIM35, HSD17B7, WDR38, RN7SL198P, ENSG00000226810, TNNC1, ENSG00000243403, ENSG00000244199, PAFAH1B2P2, HSP90AB1, MEIG1, ENSG00000250725, UFC1, HRG, ENSG00000230457, ENSG00000237154, TEX14, ENSG00000214433, ENSG00000171483, VSTM2L, RASSF3, ENSG00000231650, NMTRQ-TTG12-1, NMRAL1, ZNF462,
TMEM243, DPEP2, ZHX1-C8orf76, VILL, PDGFRB, ENSG00000258692, PEG13, AC107976.1, AC005618.2, XRCC3, TWSG1, ENSG00000229165, ITGA9-AS1, ENSG00000258895, ARIH2, ENSG00000226220, RNU6-759P, SIAH2, CISD1, ENSG00000260483, AC124290.2, CDK17, ZNF114, ENSG00000213184, LINC02889,
LINC02011, ENSG00000241526, LRRC18, SLC12A5, RPL18P11, CHML, CPQ, RGMB-AS1, ENSG00000246100, AC016396.2, ENSG00000254297, PTPN3, UQCC1, STIM1, APRG1, BLTP2, CHD2, ANKRD65, MX1, ENSG00000259217, PEPD, GJD4-AS1, CHSY1, AC087190.2, RPL21P8,
PAFAH1B2, NGB, SLC1A2, POFUT2, NR5A1, RECK, GML, AL049836.1, PBX1-AS1, YLPM1, ENSG00000213303, TPM1, BRPF3, ENSG00000276627, ZNF311, ADGRA2, SNORA2C, PCDHA11, RPL15, ENSG00000270576, AL159153.1, ZNF790, MUC12, FBXO40, CRY2,
NRG2, MIR3928, WAPL-DT, MIR5009, ENSG00000267418, CLDN14, PACC1, CGGBP1, ENSG00000280086, CHRAC1, LOC124901165, FER1L6-AS2, GPHB5, COQ7, AC009743.1, ENSG00000257125, ENSG00000258941, CRAT37, ENSG00000244676, RPL13P6, ZIC2, ALDH1L2, LPCAT4, LUARIS, ENSG00000267084,
MRPL19, ACTN2, RPL12P46, MIR4450, NUCB2, FUBP3, CADM2, CDKAL1, GYG2P2, AC012370.1, AL137024.1, CECR2, SNAP47, CREM, ARID1A, PPP1R13B, SULF1, AL359397.2, EVL, AC027228.2, PPWD1, ABITRAM, ENSG00000236940, TMEM229B, H2BC16P,
NEAT1, SPRYD3, TMEM248, OR14A16, SLC26A10P, CARD16, ENSG00000229590, SMCO2, LINC02583, AP005131.7, GUK1, TLR4, C12orf74, B3GALT5, ENSG00000282501, NCKAP1L, CRELD1, RNF41, LRATD1, SLC38A9, LOC107984761, ANK2, ZBTB7B, MRTFB, APIP,
ENSG00000226659, MT-TY, TLX3, RPL19P6, ENSG00000271576, CIT, TMEM209, KIF21A, MPRIP, LOC100420119, AL356108.1, AC046195.2, ENSG00000271163, PRKDC, AC006065.3, NCALD, ZC2HC1A, G2E3, LOC101929488, CDR2L, LINC00841, SEC14L1P1, ENSG00000272154, ENSG00000228169, CPEB4,
LOXL1-AS1, IL18BP, AP1G1, ENSG00000253590, PGS1, ATP11A, NAV1, LINC02930, GZMK, SCEL, ENSG00000256927, EEF1B2P5, EZH1, RPSAP18, PRSS46P, PMF1, TASOR2, RGL2, RNU7-144P, ICA1, ENSG00000255292, RPS2P46, ENSG00000228174, HS1BP3, AMIGO2,
VPS26C, SH2B3, ENSG00000278915, ENSG00000228154, ANKLE2, SLC37A1, TAF9, AC023194.3, ENSG00000267101, RN7SL60P, ENSG00000256502, TMEM41B, RXRB, RN7SL329P, LSM3, NFYB, RNU2-17P, AL391834.1, CNTN2, HS3ST3B1, AC025165.5, ENSG00000251437, ZNF667-AS1, ENSG00000234770, BPIFB4,
LGR4-AS1, ENSG00000275674, RPS15P6, RN7SKP52, ENSG00000183022, C1orf167, LINC01730, STARD13, RPL9P2, MDC1-AS1, PTGIS, ARL15, GCGR, KIF18B, GRB14, KRT18P27, ISG20, WDR74, AC104640.1, RGS2, MIR499B, CUBN, LINC00251, CNST, RNU6-247P,
REN, LGALS8, ENSG00000279635, IVD, MIR449A, AL360181.4, CDC20P1, ENSG00000225885, AP003170.3, LINC02550, HSD11B1, FZD10-AS1, ENSG00000264066, WASH6P, LCIIAR, MRPL9, CDRT7, ENSG00000225401, ASL, MS4A5, LYAR, MESP2, LINC02154, RNU6-42P, LOC100420466,
ARHGAP35, ENSG00000257514, GHSR, ENSG00000260012, CCDC177, FHIP1B, AC092868.2, ENSG00000242736, LCE3E, ELMOD3, AC079760.1, AL445193.2, MRPL24, MIR9-1HG, ENSG00000258051, ENSG00000277830, RN7SKP92, AL683887.1, ENSG00000279937, CFAP97D1, RPL9P6, IFT22, AC004584.1, LINC00355, AC008738.3,
AC121761.2, AP3B2, BTF3P6, LINC01482, KRT76, DDX10P2, CYP4F22, UTP25, PLEKHM1P1, CKMT2, GORAB, CALM2P4, AC087752.4, PPP1R3G, PLCD4, GABBR2, LINC02723, ENSG00000257545, THAP12P10, PXYLP1, SRPK1, ENSG00000229204, KREMEN1, SPICP4, FIRRM,
LINC02762, CNKSR1, OCIAD2, AC090116.1, TLCD1, ANKRD42, RN7SL448P, ENSG00000240058, SEC61G, LZTR1, MBD5, CBX3P10, FGF4, RPS5P6, ENSG00000226856, ENSG00000279229, SLC7A3, STOML1, PIK3R2, FAM76B, ELAPOR1, ENSG00000227495, ENSG00000236636, PNPLA6, AFAP1L1,
ENSG00000271985, ENSG00000267174, LOC124903092, SLC39A6, FAM169A, RNU6ATAC4P, ENSG00000256407, ENSG00000270868, ENSG00000237099, GALNT7-DT, KHDC4, RPL31P35, PCDH1, MEGF8, AC074044.1, LOC124900379, UBBP4, TCAIM, ENSG00000182621, ENTPD6, GASK1B-AS1, RN7SL668P, MT-TL2, IGLV4-69, LOC105375844,
ENSG00000275948, CYP26B1, ENSG00000219368, MIR548AO, LINC02368, SOX21-AS1, SIRAL1, ENSG00000259413, ENSG00000270204, ENSG00000237141, PUDPP3, ENSG00000151611, ADCK5, ENSG00000280414, ENSG00000255094, H2AC4, CAPN8, PIGS, BX322557.1, ENSG00000283316, LOC124904880, RFX8, ZBTB34, FBXO45, ENSG00000258538,
TCL1B, AC124066.1, ABL2, C5orf63, ENSG00000253912, CRIPTO, AC009950.1, DNMT1, EWSAT1, BTRC, MIR219A1, ITGB8, PNRC1, C11orf96, CEDORA, ENSG00000257364, SSR4P1, MYO15B, ENSG00000243023, USP29, ENSG00000254453, RN7SKP128, S100A11P5, CACNA1B-AS2, CD300LG,
KCTD10, ALDH1L1, OR8A1, AL162574.1, SLIRP, ENSG00000241438, DRC9, ZNF593, ADPRH, YAE1, TAMALIN, DPP6, SRSF3, AMFR, TADA2A, SACK1E, LINC01322, AL137076.1, KCNQ3, RN7SL798P, LINC03050, LHX9, RNA5SP227, PLA2G6, ENO2,
AC068790.7, TOP1, RN7SKP155, ENSG00000259641, DCLRE1A, GOLT1B, AC017104.3, BAZ2A, SMPD3, TSPAN7, ENSG00000234311, ENSG00000279029, RN7SL551P, H3P19, CTRB1, PCBP2, KLK12, ENSG00000231243, KIF13A, LOC124902567, ENSG00000275956, DENND3, ZDHHC14, PPM1E, ENSG00000260159,
EXTL1, ENSG00000279620, ENSG00000224301, ENSG00000243828, TERB2, LINC01497, PHACTR2P1, ENSG00000248122, FBXO16, LTA4H, PNMA1, RNU6-875P, ENSG00000242507, CA12, SAP30BP, SPATC1, ENSG00000218198, CETP, AC026414.1, NR2F2-AS1, HKDC1, FAM81A, ZC3H18, LOC100506911, BTNL12P,
HTT, RNU6-996P, C2CD3, SYNGR2, ACACB, RPS26P21, MIR575, ENSG00000250103, ATP6V1E2, ENSG00000277129, AL390816.1, ENSG00000248349, SULF2, CCDC88C, PON1, H2AC10P, N4BP3, SH3PXD2A, KEAP1, ENSG00000248305, U2AF2, SERPINI1, AL450263.1, IKBKB-DT, TXLNB,
SCARB2, ENSG00000248347, ENSG00000259241, YAP1, FKBP3, HSP90B2P, LHFPL4, PIF1, ENSG00000254917, TGFBR1, LAMB4, EFCAB6, POU6F2-AS1, H2AZ2, ENSG00000268505, LOC101928009, ENSG00000254287, SPATA4, SLC24A1, FSTL4, PDC-AS1, ENSG00000214145, HHIP, ZNF320, ENSG00000227036,
CYP51A1, AL359921.2, LINC02453, SPMAP2, LINC01538, ENSG00000233885, AK3, FAF2, TLX1NB, CAGE1, FAM186A, TFCP2, PCED1B, BACE1, CRLS1, LOC124904546, CYB5R5, RPUSD1, CCDC15, GZMM, ENSG00000257906, RAB34, DEFB122, LXN, MIR889,
AC068205.1, RNU6-148P, MB21D2, RER1, OAS3, HID1, RNU7-77P, FAM13A, ENSG00000213036, IQCH-AS1, UBASH3B, SPNS3, CYFIP1, ENSG00000234398, ENSG00000269352, AC093334.1, AC100872.2, RNA5SP19, TBC1D10A, POGZ, PIGG, HOXA7, ENSG00000235685, SH3RF2, ENSG00000224080,
GHRH, BTBD10P1, AC114928.1, PAPOLA, AC064805.1, FYCO1, ARRDC3, TAF15, ZNF677, AC104051.1, SPTBN4, SLC47A1, FAM157A, RCAN3, HYCC2, LOC124900242, VWA3A, JCADP1, SACS-AS1, DIAPH1, ENSG00000216687, AC015849.4, HYAL4, AL365434.1, AL021393.1,
MYH9, ENSG00000280120, ENSG00000227173, ENSG00000254427, PIGU, ENSG00000254735, GOT1, IREB2, POLN, GOLT1A, AC108002.1, DMTF1, KAZALD1-DT, GPR161, MARK2P14, ENSG00000236643, LOC124904048, SUPT3H, HIGD1A, ZNF295-AS1, SEMA6A-AS1, ENSG00000240667, GMPR, RN7SKP75, LIME1,
ADNP, RN7SL465P, DSCAM-IT1, MIR106B, TTLL9, ENSG00000250921, RPL10AP4, ACO2, RGS3, GRK4, DENND4A, PSMD1, KDM5A, MIR3147, ENSG00000178082, WNK2, CRADD-AS1, TOPAZ1, KCNN2, DAAM2, ENSG00000232487, TP53INP1, MED24, POGK, RHPN2,
ENSG00000259425, EIF2B5, CD22, IGHV1-17, ENSG00000264029, GPATCH2L, SALL4P1, ENSG00000164393, USP39, LINC02395, ENSG00000257657, ENSG00000229989, SLC4A8, BKGD, TNFSF10, LOC100133316, ENSG00000255875, IGF1R, CEP63, SEC13, P3H3, LRRC52-AS1, PKN3, ZFP14, MASP2,
AC016687.2, ENSG00000248121, BIRC6-AS2, ZDHHC11, LINC01121, DCAF8, LCE3D, ZNF107, RN7SL267P, RNU6-172P, BIVM, ECHDC3, AARS1, ADGRV1, AC005096.1, FAM117A, SLIT2, SLC25A6P3, INO80, SNORA74, ENSG00000180663, ENSG00000213383, MACF1, ACCS, RESF1,
D2HGDH, HHIPL1, H2AC16, BAZ1A, NUP210, RPL36AP17, AC023632.5, KCNQ1-AS1, ONECUT2, GLIPR2, CACNA1E, SEPTIN7, NUP155, ENSG00000259675, ENSG00000275688, RNF212, P4HA2, CCNH, KRT8P47, ENSG00000235010, SON, NOD2, RN7SKP46, PAM, INTS7,
ENSG00000236261, ENSG00000248577, CD59, ENSG00000223982, CDK5R1, AC016405.1, GSEC, CSNK1A1, ENSG00000258036, POLB, CDC14A, ZMYND19, CEP72, VDR, ENSG00000200131, AC007036.3, KMT2E, LINC02217, POLRMTP1, CAP1, AP003027.1, DNA2, SLC35H1, C10orf62, ENSG00000261612,
ENSG00000255515, CCL5-AS1, SLAMF1, ADIG, ENSG00000259137, WDR43, ENSG00000280139, EP400, RALGAPA1, BBOX1, ENSG00000249357, NFKBIL1, CMTR2, SFXN2, CARTPT, BX470209.1, DRC1, RPS12P10, CFAP144, OR2G3, ELOVL7, C1orf21, ENSG00000278736, MTND5P34, PLOD2,
AL133553.1, VARS2, AC008878.4, COL9A3, CROCCP2, SACK1A, ATP11B, DARS1-AS1, RPS18P7, AP001434.1, AC092279.1, CHMP1B, LOC102606466, IL7, OPALIN, OR10H1, ENSG00000280561, CUTC, SDHC, JAKMIP2-AS1, SARNP, COA4, AC134043.2, IK, LOC124900564,
PRPF19, WDR26, C1orf54, MIATNB, NDRG4, RPL12P12, LINC01671, CCDC191, SERINC4, CATSPERG, PRPH, ENSG00000254584, RNU6-573P, CD46P1, AC022874.1, TRBV10-2, UBE2V1P4, SCARNA7, ENSG00000261227, SPESP1, NDUFB9, SEPTIN5, ARHGAP24, GTF2IP15, DIO2,
DPY19L2P3, AC010201.2, SNORD36A, ENSG00000278410, LOC100419073, SLC48A1, FRMD6, EXOC8, ENSG00000225138, SLC7A14, ENSG00000258578, ABHD17C, CDK5RAP2, PELO, AL137244.1, RC3H1, MIR3691, SMKR1, MMP2, RPL6P28, ENSG00000260521, ENSG00000274346, AC019294.3, TMEM248P1, ENSG00000270610,
ADAP1, ODF2, ENSG00000233410, ENOSF1, ENSG00000224486, ZNF876P, SLC60A1, CLEC3B, ZNG1E, KCNT2, TCEANC2, RNF130, AL049833.2, ENSG00000281974, ENSG00000239809, ENSG00000244541, NF1P3, IGLVVII-41-1, ARHGEF16, TONSL, ENSG00000258230, THAP2, RHEX, RNU6-1007P, UNC119B,
NUP133, LOC100420944, BOLA2P3, DZIP1, NDUFC2, OR8B8, AC007496.2, ENSG00000280046, ENSG00000249494, ENSG00000186743, ENSG00000267334, FXR1, SECISBP2, CCDC197, ENSG00000279887, AL442125.1, NKIRAS1, NAPSB, TCHP, SNORD88B, NDUFB4P3, ENSG00000257865, RN7SL600P, CHCT1, ENSG00000260836,
LUCAT1, MRM1, ZNF571-AS1, MAP3K21, EFHD2, MBL3P, RPS26P12, TIGD2, RGS9, LOC101927661, PKD1L1, ENSG00000241913, AC239800.2, SAMMSON, Z99572.1, TMPRSS3, AL139237.1, NOTO, UBE3A, ENSG00000250860, UQCRB-AS1, POP1, TECRP2, COPA, ATXN7,
CHMP4A, VGLL4, STAT1, HMOX2, RTP1, BCOR, CIB2, LINC00939, AL353581.1, LINC00323, PNPT1, DIAPH1-AS1, ENSG00000205488, MIR103A2, INO80D, METTL4, ENSG00000224614, CCDC82, LAMC2, ZBTB40, DENND5B-AS1, SUZ12, RNU6-876P, KIF6, UFD1-AS1,
ARFRP1, IL27, ELOA2, CAMTA2, WHR1, MED23, LINC00316, RNU6-1020P, BNIP3P32, AC091588.2, LOC100422263, KIAA0825, EMD, KLHL35, MAPKAP1, ENSG00000239517, CALCR, GIPR, SPTAN1, STC2, ENSG00000245261, ENSG00000250162, TMEM81, ENSG00000280329, C7,
FBN1, SYT5, IRAG1, SNORD33, SLC25A5P1, CTNND1, DLGAP4, ENSG00000253897, AASDHPPT, LCE1E, ENSG00000258830, RNF213, RNU1-19P, RN7SL658P, ENSG00000259874, ESR2, LINC02538, FURIN, PRKD2, ENSG00000251188, OR6M2P, ENSG00000253374, TRPM2, AP002856.3, AC074212.1,
DMAC2L, OR8J2, ENSG00000271596, ENSG00000277040, VCAN, LOC154449, FAM111A-DT, ENSG00000238220, FAM151B, AC135178.6, MIR34B, ENSG00000279584, RPL27P7, MEG3, NELL1, LINC03209, PTPRU, RNU6-823P, BBC3, RPS27P1, FCRL3, VGLL3, IFI16, HOXA5, RAMP2-AS1,
MIR6715B, TMEM237, TTC9-DT, PYGO2, SSR2, CYP7B1, SORBS2, CCS, SEMA6A, RPL34P13, AC009511.2, ENSG00000276210, ENSG00000257668, ZCCHC8, INTS5, AC135388.1, CPM, ENSG00000265303, ENSG00000260455, AC010761.2, MIR4326, ABTB3, BLTP3B-DT, LOC124900887, CHRNA5,
TLX1, CYP20A1, ATP13A4, RAMP2, AP006748.1, PNRC1-DT, NEU4, POLR2L, FRMPD2, SLC39A4, AC008572.1, CYP1B1, TPCN1, ENSG00000228044, ENSG00000257060, WNT8B, CXCR4, ENSG00000185031, ENSG00000257407, ENSG00000257878, ARNT, ENSG00000154874, MTHFSD, ACSM5, ENSG00000176183,
PRC1, MSI2, AC007423.1, ANKRD18FP, ERICH6-AS1, TRMU, CYB561, SEC31B, LINC01564, CERK, DHDDS, RNA5SP352, SMIM14-DT, LPCAT2BP, PRICKLE1, LOC105378333, ENSG00000234219, PCYT1A, DUS2, ENSG00000238266, ADAM22, IGDCC3, NRG1-IT3, PRAMEF18, PDE7B-AS1,
LINC00968, ASAH2B, AL121895.2, ZNF665, ENSG00000234336, ENSG00000254124, GBF1, BCL2, C1GALT1, SFI1, ENSG00000249271, MRPL32, AL450469.1, RPL34P27, RYR2, SLC5A2, RPL7AP12, MIGA1, HSD17B12, CALY, ENSG00000223118, PNKP, CPNE1, DHTKD1, DCTN1-AS1,
CCDC57, RN7SKP130, FMO2, RAD51, ADAM18, AL049629.1, ADNP-AS1, RN7SL443P, ENSG00000239408, DEFB110, AL109954.1, MIR8077, MT-TS2, NPW, LOC391092, ENSG00000234624, EPRS1, TRIM64C, TSPOAP1-AS1, SLC9A7, EI24P6, PIGB, GPR156, RPLP0, LINC02873,
AL589765.6, CDC42SE2, AC138761.1, SLC25A23, VN1R64P, FLVCR1, U2SURP, LOC105370024, RNU6-141P, C4orf50, ENSG00000259709, CCDC181, DCTN3, SNORA16B, AC012615.2, ENSG00000250508, CD34, ENO1P1, MCF2L2, LINC02025, ENSG00000283625, FAM219B, TIAM2, ZBTB11, KDM5C
